Phenotype: Abnormality of peripheral nervous system electrophysiology
Species: Homo sapiens
Database: Human Phenotype Ontology gene annotations
Description: An abnormality of the function of the electrical signals with which peripheral nerve cells communicate with each other or with muscles.
Identifier: HP:0030177
Synonyms: Abnormal nerve conduction study
Parent terms: is a Abnormal nervous system electrophysiology; is a Abnormal peripheral nervous system physiology
Child terms with annotated genes: Abnormality of peripheral nerve conduction (155); Abnormal auditory evoked potentials (29); Abnormality of somatosensory evoked potentials (21)

Genes with this phenotype in their diseases (2):
- FLNC (filamin C): Muscle filaminopathy (ORPHA:171445, occasional)
- ABCD1 (ATP binding cassette subfamily D member 1): Adrenomyeloneuropathy (ORPHA:139399, very frequent)

Genes in whose patients this phenotype was looked for and not seen (1):
- ITPR1 (inositol 1,4,5-trisphosphate receptor type 1): spinocerebellar ataxia type 29 (OMIM:117360, 0/4)

Further genes annotated to more specific terms (180):
AARS1, ABHD12, AIFM1, ALS2, ARHGAP19, ARHGEF10, ARHGEF2, ARSA, ATL1, ATL3, ATP11A, ATP7B, ATXN1, ATXN10, BAG3, BSCL2, CACNA1S, CADM3, CCT5, CEP126, CHCHD10, CNTNAP1, COX18, CPLANE1, CTDP1,
CTSA, CYP27A1, DARS2, DCAF8, DEGS1, DHH, DHX16, DIAPH3, DNAJB6, DNAJC3, DNM2, DST, EBP, EDNRB, EGR2, EMILIN1, EPM2A, ERCC3, ERCC4, ERCC6, ERCC8, FBLN5, FBN1, FBXO38, FDXR,
FGD4, FIG4, FLVCR1, FXN, GABRA3, GALC, GARS1, GDAP1, GFM2, GJB1, GJC2, HIKESHI, HK1, HPDL, HSD17B4, HSPB1, HSPB8, HYCC1, IDUA, IGHMBP2, ITPR3, JPH1, KARS1, KCNJ18, KIF1A,
KIF1B, KLC4, LAMA2, LIG3, LITAF, LMNA, LMNB1, LRSAM1, LTBP3, LYST, MARCHF6, MATR3, MED25, MFF, MFN2, MOGS, MORC2, MPV17, MPZ, MTMR2, MTRFR, MYH14, MYH3, NALCN, NDRG1,
NEFL, NEU1, NFASC, NGLY1, NHLRC1, NMNAT1, NOTCH2NLC, NTRK1, OPA1, OTOF, PDK3, PEX6, PGAM2, PLA2G6, PLEKHG5, PLP1, PMP2, PMP22, PNKP, PNPT1, POLG, PRPS1, PRX, PSAP, PTRH2,
RAB7A, RAI1, REEP1, RETREG1, RFC1, RIPOR2, RNF170, RRM2B, SACS, SAMD12, SAMD9L, SBF1, SBF2, SCN9A, SCP2, SEMA6B, SETX, SH3TC2, SIGMAR1, SLC12A6, SLC25A15, SNAP29, SORD, SOX10, SPG21,
SPTAN1, SPTBN4, SPTLC1, SPTLC2, STARD7, SUCLA2, SUMF1, SYT2, TBC1D20, TBC1D24, TBCK, TDP1, TFG, TIMM8A, TPI1, TRIM2, TRPV4, TTPA, TUBA4A, TYMP, UBA1, UNC13A, UQCRC1, VAMP1, VCP,
VPS13A, WNK1, YARS1, YEATS2, YME1L1
